Organism: Mus musculus
Source: Rat Genome Database disease ontology annotations
Evidence codes: IAGP association of genotype and phenotype; ISO sequence orthology

Genes annotated directly (1):
- Kcna1 (potassium voltage-gated channel, shaker-related subfamily, member 1): IAGP from MouseDO; ISO from CTD; ISO from OMIM; 2 more

Disease: episodic ataxia type 1
An episodic ataxia that is characterized by periodic ataxia and frequent myokymic discharges, and has material basis in autosomal dominant inheritance of mutation in the potassium channel gene KCNA1.
Identifier: DOID:0050989
Synonyms: AEM; AEMK; EA1; EAM; episodic ataxia with myokymia; hereditary paroxysmal ataxia with neuromyotonia
Parent terms: is a Myokymia; is a episodic ataxia
